Organism: Rattus norvegicus
Source: Gene Ontology annotations
Aspect: biological process
Evidence codes: IEA electronic annotation; ISO sequence orthology

Genes annotated directly (2):
- Golgb1 (golgin B1): involved in, ISO
- Nudcd3 (NudC domain containing 3): involved in, IEA; ISO

GO term: protein localization to pericentriolar material
A process in which a protein is transported to, or maintained in, a location within a pericentriolar material.
Identifier: GO:1905793
Synonyms: protein localisation in pericentriolar material; protein localisation to pericentriolar material; protein localization in pericentriolar material
Parent terms: is a protein localization to centrosome
